Organism: Caenorhabditis elegans
Source: WormEnrichr library RNAi Phenotypes WormBase 2018
Set type: genes associated with a phenotype

Genes (96):
- ajm-1 (Apical junction molecule;Apical junction molecule ajm-1)
- arp-6 (Actin-like protein C08B11.6)
- ash-2 (B30.2/SPRY domain-containing protein;Set1/Ash2 histone methyltransferase complex subunit ash-2)
- bet-1 (Bromodomain-containing protein bet-1)
- C08B11.9 (uncharacterized protein)
- C17C3.24 (uncharacterized protein)
- ccar-1 (DBC1/CARP1 catalytically inactive NUDIX hydrolase domain-containing protein;SAP domain-containing ribonucleoprotein)
- cdt-2 (WD_REPEATS_REGION domain-containing protein)
- ceh-20 (Homeobox protein ceh-20)
- chd-3 (Chromodomain-helicase-DNA-binding protein 3 homolog)
- cki-1 (Cyclin-dependent kinase inhibitor 1)
- cth-2 (Putative cystathionine gamma-lyase 2)
- daf-2 (Insulin-like receptor subunit beta;Protein kinase domain-containing protein;receptor protein-tyrosine kinase)
- dcp-66 (Transcription factor dcp-66)
- dpy-30 (Dosage compensation protein dpy-30)
- egl-18 (Putative transcription factor egl-18)
- epc-1 (Enhancer of polycomb-like protein)
- F29B9.5 (Thioredoxin domain-containing protein)
- gei-4 (BZIP domain-containing protein)
- gfl-1 (YEATS domain-containing protein)
- gld-1 (Female germline-specific tumor suppressor gld-1)
- gld-4 (Poly(A) RNA polymerase gld-4)
- gsk-3 (Glycogen synthase kinase-3)
- hcf-1 (Host cell factor homolog hcf-1)
- hda-1 (Histone deacetylase 1)
- hlh-25 (Helix-loop-helix protein 25)
- hlh-26 (Helix-loop-helix protein 26)
- hlh-27 (BHLH domain-containing protein)
- hlh-28 (BHLH domain-containing protein)
- hlh-29 (BHLH domain-containing protein)
- htz-1 (Histone H2A.V)
- ifet-1 (Translational repressor ifet-1)
- isw-1 (Chromatin-remodeling complex ATPase chain isw-1)
- K12C11.1 (Peptidase M24 domain-containing protein;Xaa-Pro dipeptidase)
- lag-1 (Suppressor of hairless protein homolog)
- let-418 (Protein let-418)
- lin-15B (Protein lin-15B)
- lin-35 (Retinoblastoma-like protein homolog lin-35)
- lin-39 (Homeobox protein lin-39)
- lin-53 (putative histone-binding protein lin-53)
- lin-54 (CRC domain-containing protein;Protein lin-54)
- lin-9 (Protein lin-9)
- lst-1 (Lateral signaling target 1 protein)
- lst-2 (Lateral signaling target protein 2)
- lst-4 (PX domain-containing protein;Sorting nexin lst-4)
- lsy-22 (STI1 domain-containing protein)
- med-1 (GATA-type domain-containing protein)
- med-2 (GATA-type domain-containing protein)
- mep-1 (MOG interacting and ectopic P-granules protein 1)
- mes-4 (Histone-lysine N-methyltransferase mes-4)
- mex-1 (C3H1-type domain-containing protein)
- mex-3 (Growth-regulating factor;K Homology domain-containing protein)
- mex-5 (Zinc finger protein mex-5)
- mex-6 (Zinc finger protein mex-6)
- mrg-1 (Mortality factor related protein 1)
- mys-1 (Histone acetyltransferase Tip60 homolog)
- mys-4 (Histone acetyltransferase)
- nhr-25 (Nuclear hormone receptor family member nhr-25)
- nhr-67 (Nuclear hormone receptor family member nhr-67)
- oma-1 (CCCH-type zinc finger protein oma-1)
- oma-2 (CCCH-type zinc finger protein oma-2)
- par-1 (Serine/threonine-protein kinase par-1)
- pie-1 (Pharynx and intestine in excess protein 1)
- pop-1 (Protein pop-1)
- pos-1 (RNA-binding protein pos-1)
- rbbp-5 (Retinoblastoma-binding protein homolog 5)
- rpb-11 (putative DNA-directed RNA polymerase II subunit RPB11)
- ruvb-1 (RuvB-like 1)
- ruvb-2 (RuvB-like 2)
- set-16 (PHD-type domain-containing protein)
- sin-3 (Paired amphipathic helix protein sin-3)
- skn-1 (BZIP domain-containing protein;Protein skinhead-1)
- sknr-1 (BZIP domain-containing protein)
- smo-1 (Small ubiquitin-related modifier)
- sop-2 (Polycomb protein sop-2;SAM domain-containing protein)
- sop-3 (Mediator complex subunit 1;Mediator of RNA polymerase II transcription subunit 1.1)
- sor-1 (Sop-2-related protein 1)
- spn-4 (RRM domain-containing protein)
- sumv-1 (Protein sumv-1)
- sumv-2 (Protein sumv-2)
- sys-1 (Beta-catenin homolog sys-1)
- tbx-8 (T-box transcription factor tbx-8)
- tbx-9 (T-box transcription factor tbx-9)
- tftc-5 (General transcription factor 3C polypeptide 5)
- trr-1 (Transcription-associated protein 1)
- uba-2 (SUMO-activating enzyme subunit uba-2)
- ubc-9 (SUMO-conjugating enzyme UBC9)
- unc-37 (Transcription factor unc-37)
- unc-62 (Homeobox protein unc-62)
- utx-1 (JmjC domain-containing protein)
- wdr-5.1 (WD repeat-containing protein wdr-5.1)
- wrm-1 (Armadillo repeat-containing protein wrm-1)
- xol-1 (XO lethal protein 1)
- zfp-1 (Zinc finger protein zfp-1)
- ZK1127.3 (EAF7 family protein)
- ZK1127.4 (Protein BCCIP homolog)

Gene list: ectopic expression transgene WBPhenotype:0001276
